microRNA set: Photodynamic therapy-induced NFE2L2 (NRF2) survival signaling
Species: Homo sapiens
Database: miEAA, miRPathDB WikiPathways mature

microRNAs (10):
hsa-miR-101-3p hsa-miR-139-5p hsa-miR-141-3p hsa-miR-155-5p hsa-miR-181a-2-3p hsa-miR-193a-3p hsa-miR-200a-3p hsa-miR-433-5p hsa-miR-4448 hsa-miR-892b
